Gene list: Fibrillation
Species: Homo sapiens
Database: Enrichr library DisGeNET
Set type: genes associated with a disease
Resource: https://www.disgenet.org

Genes (31):
CA2, CALR, GJA5, HIF1A, HSP90B1, HSPA4, HTT, IAPP, IGFALS, ITM2B, KCNE1, KCNH2, KCNQ1, MMP9, NGFR, NLRP1, PCNA, PCSK1N, RYR2, S100A8, SCN4A, SCN5A, SNCA, SOD1, SOX9,
SRSF2, TGFB3, TIA1, TNF, VEGFA, XK
